Gene set: PMC6991993-pone.0228565.s001.xlsx-Sheet1-FLT1 FLT1
Species: Homo sapiens
Database: Enrichr library Rummagene kinases
Study: PMC6991993
Set type: gene sets mined from supplementary tables of open-access papers
Resource: https://rummagene.com/

Genes (61):
ADGRA2, FLT3, FLT4, FN1, FOXL2, FOXO1, FOXO3, FOXP1, FOXP4, FZR1, G6PD, GATA1, GATA2, GATA3, GDNF, GNA11, GNAQ, GNAS, GRM8, GUCY1A2, HCAR1, HIF1A, SSX1, SSX2, SSX2B,
SSX3, SSX4, SSX4B, SSX5, SSX6P, SSX7, SSX8P, SSX9P, STK11, STK36, SUFU, SYK, SYNE1, TAF1, TAF1L, TAL1, TBX22, TCF12, TCF3, TCF7L1, TCF7L2, TCL1A, TET1, TET2, TFE3,
TGFBR2, TGM7, THBS1, TIMP3, TLR4, TLX1, TNFAIP3, TNFRSF14, TNK2, TOP1, TP53
